oocyte development
Danio rerio, Gene Ontology annotations

The process whose specific outcome is the progression of an oocyte over time, from initial commitment of the cell to its specific fate, to the fully functional differentiated cell.

Identifier: GO:0048599
Parent terms: is a germ cell development; part of oocyte differentiation
Child terms with annotated genes: oocyte growth (2); oocyte maturation (12); oocyte construction (12)
Aspect: biological process
Evidence codes: IMP mutant phenotype

Genes annotated directly (2):
- zfyve26 (zinc finger, FYVE domain containing 26): acts upstream of or within, IMP PMID:24967841
- henmt1 (HEN methyltransferase 1): acts upstream of or within, IMP PMID:20859253

Further genes annotated to more specific terms (26):
tdrd5, lhb, tdrd1, pum1, lepr, zar1, tdrd6b, tdrd6a, nanos3, nemp2, tdrd15, buc, pld6, ddx5, igf3, gsdf, dcaf13, tdrd7a, tdrd7b, dctn2, ythdf2, star, stk31, paqr7b, mettl3,
nemp1
